Organism: Homo sapiens
Source: Harmonizome dataset Biocarta Pathways
Set type: pathway
Association: protein-pathway associations from curated pathways
Measurement: association by literature curation

Genes (22):
- FANCA (FA complementation group A)
- FANCF (FA complementation group F)
- TP53 (tumor protein p53)
- CHEK1 (checkpoint kinase 1)
- HUS1 (HUS1 checkpoint clamp component)
- RAD50 (RAD50 double strand break repair protein)
- RAD1 (RAD1 checkpoint DNA exonuclease)
- RAD17 (RAD17 checkpoint clamp loader component)
- FANCC (FA complementation group C)
- BRCA1 (BRCA1 DNA repair associated)
- CHEK2 (checkpoint kinase 2)
- RAD9A (RAD9 checkpoint clamp component A)
- MRE11 (MRE11 double strand break repair nuclease)
- BRCA2 (BRCA2 DNA repair associated)
- FANCE (FA complementation group E)
- FANCG (FA complementation group G)
- ATR (ATR checkpoint kinase)
- TREX1 (three prime repair exonuclease 1)
- ATM (ATM serine/threonine kinase)
- RAD51 (RAD51 recombinase)
- FANCD2 (FA complementation group D2)
- NBN (nibrin)

Gene list: role of brca1 brca2 and atr in cancer susceptibility
